Organism: Homo sapiens
Source: miEAA, NPInter precursor

microRNAs (2):
- hsa-mir-181c
- hsa-mir-181d

microRNA set: RPI002 004820
